# autosomal recessive limb-girdle muscular dystrophy type 2A

Organism: Homo sapiens
Source: Alliance of Genome Resources disease annotations
Evidence codes: IAGP association of genotype and phenotype; IEA electronic annotation

An autosomal recessive limb-girdle muscular dystrophy that has material basis in homozygous or compound heterozygous mutation in the gene encoding the proteolytic enzyme calpain-3 (CAPN3) on chromosome 15q15.

Associated genes (1):
- CAPN3 (calpain 3): implicated, IAGP | implicated via orthology, IEA based on Capn3 (Mmu)

Identifier: DOID:0110275
Synonyms: autosomal recessive limb-girdle muscular dystrophy, 1; calpainopathy; Leyden-Moebius muscular dystrophy; LGMD2; LGMD2A; LGMDR1
Parent terms: is a autosomal recessive limb-girdle muscular dystrophy
